Organism: Homo sapiens
Source: Harmonizome dataset HMDB Metabolites of Enzymes
Set type: metabolite
Association: protein-metabolite associations by manual literature curation
Measurement: association by literature curation

Genes (34):
PNPLA4, SLC27A1, LIPE, CPT2, APOB, PLB1, MOGAT3, CD36, APOA1, PNLIPRP1, PNPLA3, DGAT2, CPT1A, PNLIPRP2, LIPC, CETP, CPT1B, APOA4, LIPG, PNLIP, APOC3, CEL, P4HB, CES1, LIPF,
MOGAT1, LIPA, MGLL, MOGAT2, DGAT1, MTTP, APOE, LPL, APOA5

Gene set: TG(20:1(11Z)/20:2n6/18:3(9Z,12Z,15Z))
Link: http://www.hmdb.ca/metabolites/HMDB50635
